microRNA set: ureter smooth muscle cell differentiation (GO:0072193)
Species: Homo sapiens
Database: miEAA, GO Annotations indirect mature

microRNAs (1):
- hsa-let-7i-5p
